Organism: Homo sapiens
Source: ChEA3 tissue library, all tissues
Content: genes co-expressed with the factor in samples of this tissue

Co-expressed genes (300):
TUBB8P7, EBLN1, NLRP4, NLRP9, GDF9, ZP4, ACTL8, EZHIP, NLRP13, KPNA7, OOEP, TUBB8P4, PABPN1L, NLRP11, TUBB8, ZAR1L, TUBB7P, GTF2A1L, TUBBP5, TUBB8B, BCL2L10, CFAP58, C11orf40, ZAR1, HSF2BP,
ZP2, ACCSL, OR8G5, TECTA, H1-8, PADI6, BOD1, ABCC6P1, TRIM77, TPRXL, WEE2, NLRP5, NCAPD2P1, RP3-454G6.2, DNMT1, DPPA5, DPPA3P2, SLC6A5, DPPA3, RBM46, PROSER1, SOHLH2, ZNF840P, TUBB8P10, ADAD1,
FAM220A, ZP3, TUBB8P9, GEMIN5, REC114, NAA11, NPM2, DMRTB1, BMP15, ZP1, KHDC3L, CNBD1, OOSP2, TENT4A, TLE6, EIF4E1B, MKRN6P, CCNB3, SUPT20HL2, RP1-253B10.1, BTG4, TRIM43B, SH2D4A, RP11-432M8.17, C1DP4,
SAXO1, OOSP1, SSU72L5, TRIM53AP, FAM228A, SSU72L2, SSU72L4, RP11-366M4.19, ASTL, SSU72L6, TRIM43, RP11-432M8.11, TUBB8P6, PCP4L1, C1DP2, UNC13C, SLC38A8, IL17B, TRIM49D1, CCDC178, PAIP1, SPMIP9, GPR39, SPDYC, RP11-432M8.8,
ZC2HC1B, RIIAD1, TCL1A, PKD1L3, TRIM51BP, AURKC, RP11-341D18.2, TRIM53CP, RP11-321E2.13, ARMC2, TRIM49D2, PTTG1, RFPL4B, FRG2C, HNRNPA1P8, H1-1, PARL, TRIM43CP, MSRA, PRR20C, FRG2B, TRIM49C, DCDC2, ZNF215, ZSWIM3,
FAM90A24, TUBB8P8, TRIM49, ARB2BP, PRR23D1, RP11-554D14.4, OTX2, SLC5A11, TRIM49B, NANOS1, AC226119.4, PCNA, PNLDC1, IPO8, KDM4E, CH507-42P11.2, PDE8B, RP11-723O4.6, C6orf52, KDM1B, STAG3, HDGFL1, ALG1L15P, HENMT1, VENTXP3,
MTMR3, TDRD1, TOPAZ1, CDK7, TRIM53BP, CCDC27, PRR23D2, RP11-795H16.2, NLRP8, GNA14, ZNF155, IQUB, BMP6, SKOR1, CCT6P4, B3GNT2, AC010091.1, DLGAP5, AC003989.4, RNF34, FAM13A, MAEL, DEPDC7, RP11-529J17.3, ASS1P11,
AURKA, SVOPL, NF1P9, TNFSF12-TNFSF13, USP2, GABRR3, KCNK9, CFAP96, SIN3A, LYPD4, PHEX, RBMY1A1, UBE2Q2, FAM90A12, NLRP2, OXT, TUBB8P11, UHRF1, FRG2, PLEK2, GGACT, MICAL2, TMEM252, COX4I2, SKP2,
ALOXE3, PATL2, RP11-507K12.1, YBX2, GYG1, PIWIL3, GNAT2, TGM7, ESCO2, PPRC1, PDE6C, CCDC6, GPHA2, PRDM10, CUL5, BPGM, NSMCE4A, HIPK4, ZNF705G, RNF38, RP3-468K18.7, UCMA, NPC1, MEIKIN, GRB7,
DDX4, FBXW12, CNNM2, ZNF679, CCDC15, EIF4ENIF1, ESRP1, DDX10, ZSCAN5B, RGS2, HERC6, EMX1, RNF17, HHLA2, TUBAL3, HPF1, ZNF705A, CPEB1, PRAMEF14, SASS6, FOXR1, ZFAND2A, OR8G3, IGSF10, PRR15,
C19orf67, SOX15, SYCP2, UNC93A, CCZ1B, UNKL, CNOT11, MBD3L3, PRAMEF11, HPSE2, AC073900.4, PRAMEF25, RP11-748H22.1, SPDL1, PRAMEF15, SLCO1B7, PRAMEF4, ENTREP1, PAXIP1, RBMX2, GPR37, CCZ1, CCDC25, LIMA1, IWS1,
CTB-25J19.1, BRDT, SUGCT, KHDC1P1, LEUTX, ARHGAP10, TIAM1, PRAMEF5, CLK3P2, RP11-206P5.2, HNRNPCL2, MYO1H, RMC1, ZFPM2, MBD3L2, TET3, ABCB4, ZHX3, PARP16, CLOCK, PPIAP14, PRAMEF6, MTCO3P22, ZSCAN4, UBE2U

Transcription factor: FIGLA (folliculogenesis specific bHLH transcription factor)
